NONHSAG000931
Homo sapiens, miEAA, NPInter mature

microRNAs (5):
- hsa-miR-760
- hsa-miR-708-3p
- hsa-miR-3139
- hsa-miR-28-3p
- hsa-miR-1249-3p
